# response to transforming growth factor beta (GO:0071559)

Organism: Homo sapiens
Source: miEAA, GO Annotations indirect mature

microRNAs (261):
hsa-miR-149-3p, hsa-miR-16-5p, hsa-miR-371b-5p, hsa-miR-4711-5p, hsa-miR-3180, hsa-miR-4756-5p, hsa-miR-4668-3p, hsa-miR-6867-5p, hsa-miR-4668-5p, hsa-miR-4723-5p, hsa-miR-6883-5p, hsa-miR-548p, hsa-miR-335-5p, hsa-miR-1468-3p, hsa-miR-545-3p, hsa-miR-20a-5p, hsa-miR-483-3p, hsa-miR-203a-3p, hsa-miR-6803-5p, hsa-miR-487b-5p, hsa-miR-5582-3p, hsa-miR-224-5p, hsa-miR-4783-5p, hsa-miR-520h, hsa-miR-5011-3p,
hsa-miR-302a-5p, hsa-miR-124-3p, hsa-miR-211-5p, hsa-miR-548bb-3p, hsa-miR-421, hsa-miR-637, hsa-miR-142-3p, hsa-miR-4295, hsa-miR-211-3p, hsa-miR-1321, hsa-miR-548x-3p, hsa-miR-519c-3p, hsa-miR-548au-3p, hsa-miR-486-3p, hsa-miR-6835-5p, hsa-miR-449a, hsa-miR-30b-5p, hsa-miR-142-5p, hsa-miR-411-3p, hsa-miR-205-3p, hsa-miR-4455, hsa-miR-125a-5p, hsa-miR-30a-5p, hsa-miR-4753-5p, hsa-miR-6715b-3p,
hsa-miR-5698, hsa-miR-548ae-3p, hsa-miR-3160-3p, hsa-miR-507, hsa-miR-631, hsa-miR-6785-5p, hsa-miR-548g-5p, hsa-miR-6805-5p, hsa-miR-1250-3p, hsa-miR-148a-3p, hsa-miR-340-5p, hsa-miR-630, hsa-miR-616-3p, hsa-miR-7844-5p, hsa-miR-487a-5p, hsa-miR-205-5p, hsa-miR-519d-5p, hsa-miR-6507-5p, hsa-miR-27b-3p, hsa-miR-1260b, hsa-miR-6751-5p, hsa-miR-138-5p, hsa-miR-6894-5p, hsa-miR-375-3p, hsa-miR-7154-3p,
hsa-miR-3196, hsa-miR-625-3p, hsa-miR-548x-5p, hsa-miR-548am-3p, hsa-miR-6731-5p, hsa-miR-6752-5p, hsa-miR-8076, hsa-miR-3681-3p, hsa-miR-519b-3p, hsa-miR-380-3p, hsa-miR-106a-5p, hsa-miR-26a-5p, hsa-miR-6795-5p, hsa-miR-19a-3p, hsa-miR-3163, hsa-miR-199a-5p, hsa-miR-125b-5p, hsa-miR-524-5p, hsa-miR-3133, hsa-miR-548z, hsa-miR-30a-3p, hsa-miR-3175, hsa-miR-4760-3p, hsa-miR-34a-5p, hsa-miR-145-5p,
hsa-miR-558, hsa-miR-6891-3p, hsa-miR-17-5p, hsa-miR-548t-5p, hsa-miR-551b-5p, hsa-miR-4662a-5p, hsa-miR-34c-5p, hsa-miR-5590-3p, hsa-miR-200b-3p, hsa-miR-204-5p, hsa-miR-574-5p, hsa-miR-4490, hsa-miR-5007-3p, hsa-miR-548aj-5p, hsa-miR-765, hsa-miR-92a-3p, hsa-miR-6870-5p, hsa-miR-154-5p, hsa-miR-511-3p, hsa-miR-181b-5p, hsa-miR-139-5p, hsa-miR-20b-5p, hsa-miR-7107-3p, hsa-miR-19b-3p, hsa-miR-4441,
hsa-miR-4470, hsa-miR-452-5p, hsa-miR-135a-5p, hsa-miR-301a-3p, hsa-miR-607, hsa-miR-144-5p, hsa-miR-513a-5p, hsa-miR-6072, hsa-miR-186-5p, hsa-miR-548c-3p, hsa-miR-6832-3p, hsa-miR-1305, hsa-miR-584-5p, hsa-miR-200c-3p, hsa-miR-182-5p, hsa-miR-30c-5p, hsa-miR-548ac, hsa-miR-30e-5p, hsa-miR-30d-3p, hsa-miR-1277-5p, hsa-miR-6753-3p, hsa-miR-548aj-3p, hsa-miR-126-3p, hsa-miR-5588-3p, hsa-miR-7111-5p,
hsa-miR-4729, hsa-miR-148b-3p, hsa-miR-454-3p, hsa-miR-519a-3p, hsa-miR-4270, hsa-miR-6502-3p, hsa-miR-506-3p, hsa-miR-2114-5p, hsa-miR-670-3p, hsa-miR-659-3p, hsa-miR-766-5p, hsa-miR-5000-5p, hsa-miR-130a-3p, hsa-miR-98-5p, hsa-miR-3180-3p, hsa-miR-300, hsa-miR-144-3p, hsa-miR-373-5p, hsa-miR-548d-3p, hsa-miR-6816-5p, hsa-miR-130b-3p, hsa-miR-676-5p, hsa-miR-190a-3p, hsa-miR-5093, hsa-miR-155-5p,
hsa-miR-146a-5p, hsa-miR-4528, hsa-miR-5006-3p, hsa-miR-526b-3p, hsa-miR-532-5p, hsa-miR-133a-5p, hsa-miR-6842-5p, hsa-miR-548az-5p, hsa-miR-4487, hsa-miR-584-3p, hsa-miR-27a-3p, hsa-miR-379-3p, hsa-miR-3661, hsa-miR-138-2-3p, hsa-miR-4449, hsa-miR-933, hsa-miR-3137, hsa-miR-8085, hsa-miR-103a-3p, hsa-miR-4755-5p, hsa-miR-5197-5p, hsa-miR-548aq-3p, hsa-miR-548ah-5p, hsa-miR-548j-3p, hsa-miR-4488,
hsa-miR-449b-5p, hsa-miR-4799-5p, hsa-miR-520g-3p, hsa-miR-574-3p, hsa-miR-6887-5p, hsa-miR-31-5p, hsa-miR-106b-5p, hsa-miR-495-3p, hsa-miR-3688-3p, hsa-miR-376a-3p, hsa-miR-888-5p, hsa-miR-3609, hsa-miR-520d-5p, hsa-miR-4728-5p, hsa-miR-4731-5p, hsa-miR-8062, hsa-miR-548ah-3p, hsa-miR-93-5p, hsa-miR-7-5p, hsa-miR-519e-5p, hsa-miR-4511, hsa-miR-4697-5p, hsa-miR-20b-3p, hsa-miR-129-5p, hsa-miR-557,
hsa-miR-183-5p, hsa-miR-4739, hsa-miR-30d-5p, hsa-miR-3973, hsa-miR-18a-5p, hsa-miR-515-5p, hsa-miR-376b-3p, hsa-miR-218-5p, hsa-miR-6731-3p, hsa-miR-615-5p, hsa-miR-642b-5p, hsa-miR-7110-5p, hsa-miR-301b-3p, hsa-miR-4495, hsa-miR-4789-5p, hsa-miR-7112-3p, hsa-miR-548f-5p, hsa-miR-616-5p, hsa-miR-34a-3p, hsa-miR-519d-3p, hsa-miR-5695, hsa-miR-6768-3p, hsa-miR-5011-5p, hsa-miR-6715a-3p, hsa-miR-623,
hsa-miR-4796-3p, hsa-miR-3666, hsa-miR-128-3p, hsa-miR-216a-3p, hsa-miR-4802-5p, hsa-miR-5701, hsa-miR-30e-3p, hsa-miR-548aw, hsa-miR-6754-5p, hsa-miR-1237-5p, hsa-miR-548h-3p
